# G protein-coupled receptor activity

Organism: Canis lupus familiaris
Source: Gene Ontology annotations
Aspect: molecular function
Evidence codes: IBA biological aspect of ancestor; IEA electronic annotation; ISS sequence or structural similarity

Combining with an extracellular signal and transmitting the signal across the membrane by activating an associated G-protein; promotes the exchange of GDP for GTP on the alpha subunit of a heterotrimeric G-protein complex.

Genes annotated directly (5):
- GPR149 (G protein-coupled receptor 149): enables, IBA; IEA
- GPR83 (G protein-coupled receptor 83): enables, IEA; ISS
- TM2D1 (TM2 domain containing 1): enables, IBA; IEA
- TM2D2 (TM2 domain containing 2): enables, IBA
- TMEM116 (transmembrane protein 116): enables, IBA; IEA

Genes annotated directly: enables, IEA (1009):
A0A8I3M9S5, A0A8I3MV34, A0A8I3MXH8, A0A8I3MXR7, A0A8I3MY79, A0A8I3MY88, A0A8I3MYW5, A0A8I3N151, A0A8I3N3H9, A0A8I3N5B3, A0A8I3N631, A0A8I3NA22, A0A8I3NAA7, A0A8I3NBI1, A0A8I3NCU5, A0A8I3NG63, A0A8I3NNG1, A0A8I3NP08, A0A8I3NPY8, A0A8I3NRE1, A0A8I3NSU1, A0A8I3NU88, A0A8I3NW32, A0A8I3NW60, A0A8I3NWZ1,
A0A8I3NWZ8, A0A8I3NX45, A0A8I3NXB1, A0A8I3NXL3, A0A8I3NXN7, A0A8I3NXX4, A0A8I3NYL6, A0A8I3NZ44, A0A8I3P0H2, A0A8I3P117, A0A8I3P157, A0A8I3P219, A0A8I3P2W4, A0A8I3P363, A0A8I3P3C5, A0A8I3P3V6, A0A8I3P4I2, A0A8I3P4U2, A0A8I3P594, A0A8I3P5D9, A0A8I3P6X6, A0A8I3P7D4, A0A8I3P898, A0A8I3P8B4, A0A8I3P994,
A0A8I3P9P9, A0A8I3P9X9, A0A8I3PAJ1, A0A8I3PCR6, A0A8I3PCY7, A0A8I3PEQ5, A0A8I3PFB3, A0A8I3PFC0, A0A8I3PFK9, A0A8I3PFL4, A0A8I3PG08, A0A8I3PID8, A0A8I3PII1, A0A8I3PJK6, A0A8I3PLR9, A0A8I3PNF0, A0A8I3PNN3, A0A8I3PRD1, A0A8I3Q1J9, A0A8I3QAX2, A0A8I3QCP0, A0A8I3QNC3, A0A8I3QNH4, A0A8I3QNQ4, A0A8I3QQT1,
A0A8I3RNX3, A0A8I3RS72, A0A8I3RSF4, A0A8I3RTN9, A0A8I3RU69, A0A8I3RU85, A0A8I3RWK3, A0A8I3RYH6, A0A8I3S223, A0A8I3S2X8, A0A8I3S4M5, A0A8I3S4V1, A0A8I3S704, A0A8I3S9J1, A0A8I3SA57, A0A8I3SCI5, ACKR1, ACKR3, ACKR4, ADCYAP1R1, ADGRA1, ADGRA2, ADGRA3, ADGRB2, ADGRD1,
ADGRE3, ADGRE5, ADGRF1, ADGRF5, ADGRG1, ADGRG7, ADGRL1, ADGRL4, ADORA1, ADORA2A, ADORA2B, ADORA3, ADRA1A, ADRA1B, ADRA1D, ADRA2A, ADRA2B, ADRA2C, ADRB1, ADRB2, ADRB3, AGTR1, AGTR2, AVPR1A, AVPR1B,
AVPR2, BDKRB1, BDKRB2, BRS3, CAFA-T2R12, CAFA-T2R2, CAFA-T2R43, CAFA-T2R67, CALCR, CALCRL, CANFAMV1R558, CASR, CCKAR, CCKBR, CCR1, CCR10, CCR2, CCR3, CCR4, CCR5, CCR6, CCR7, CCR9, CCRL2, CELSR1,
CELSR2, CELSR3, CHRM1, CHRM2, CHRM3, CHRM4, CHRM5, CNR2, CRHR1, CRHR2, CX3CR1, CXCR2, CXCR3, CXCR4, CXCR5, CXCR6, CYSLTR1, CYSLTR2, EDNRA, EDNRB, EMR4, F2R, FFAR1, FPR2, FSHR,
G3FJC0, GABBR1, GABBR2, GALR2, GALR3, GCGR, GHRHR, GHSR, GIPR, GLP1R, GLP2R, GNRHR, GPBAR1, GPR132, GPR139, GPR142, GPR143, GPR150, GPR156, GPR157, GPR158, GPR160, GPR161, GPR162, GPR171,
GPR173, GPR179, GPR19, GPR21, GPR3, GPR31, GPR37, GPR37L1, GPR4, GPR52, GPR55, GPR6, GPR65, GPR68, GPR75, GPR82, GPR84, GPR87, GPR88, GPRC5A, GPRC5B, GPRC5C, GPRC5D, GPRC6A, GRM1,
GRM2, GRM3, GRM4, GRM5, GRM6, GRM7, GRM8, GRN, GRPR, HCAR1, HCAR2, HCRTR2, HRH1, HRH2, HRH3, HRH4, HTR1A, HTR1B, HTR1D, HTR1E, HTR1F, HTR2A, HTR2B, HTR2C, HTR4,
HTR5A, HTR6, HTR7, KISS1R, LGR4, LHCGR, LOC100682759, LOC100685324, LOC106559928, LOC106560021, LOC106560070, LOC119863872, LOC119863890, LOC119863894, LOC119863898, LOC119864120, LOC119864123, LOC119864125, LOC119864126, LOC119864127, LOC119864128, LOC119864129, LOC119864131, LOC119864132, LOC119864133,
LOC119864295, LOC119864298, LOC119864882, LOC119864884, LOC119864887, LOC119864888, LOC119864890, LOC119864891, LOC119864893, LOC119864897, LOC119864931, LOC119864986, LOC119864987, LOC119864989, LOC119865171, LOC119865869, LOC119865872, LOC119865874, LOC119865984, LOC119866335, LOC119866345, LOC119867629, LOC119868824, LOC119868846, LOC119868847,
LOC119868849, LOC119868906, LOC119868924, LOC119869077, LOC119869210, LOC119869216, LOC119869315, LOC119871146, LOC119871298, LOC119872308, LOC119873563, LOC119873596, LOC119873752, LOC119873754, LOC119874718, LOC119875989, LOC119876770, LOC119876959, LOC119877338, LOC119877346, LOC119877363, LOC119877633, LOC119877634, LOC119877769, LOC119877821,
LOC119878280, LOC119878376, LOC119878391, LOC119878392, LOC119878457, LOC119878667, LOC119878695, LOC119878771, LOC119879090, LOC119879142, LOC119879188, LOC119879316, LOC119879344, LOC119879369, LOC119879376, LOC119881753, LOC403898, LOC477589, LOC482215, LOC482217, LOC482230, LOC482553, LOC482569, LOC483514, LOC483515,
LOC483568, LOC484858, LOC485224, LOC485225, LOC485259, LOC485275, LOC485282, LOC485299, LOC485300, LOC485303, LOC485909, LOC486566, LOC486582, LOC487457, LOC488130, LOC488311, LOC488617, LOC489315, LOC489332, LOC489342, LOC490585, LOC491645, LOC491652, LOC491653, LOC541568,
LOC541584, LOC607515, LOC608349, LPAR1, LPAR4, LPAR5, LPAR6, LTB4R2, MAS1, MC1R, MC3R, MC4R, MC5R, MCHR1, MCHR2, MLNR, NMBR, NMUR1, NMUR2, NPSR1, NPY1R, NPY2R, NPY4R, NPY5R, NTSR1,
NTSR2, OPN1LW, OPN1SW, OPN3, OPN4, OPN5, OPRD1, OPRK1, OPRM1, OR10A3, OR10A3E, OR10A4, OR10A5, OR10A5D, OR10A5E, OR10A5F, OR10A7, OR10AA2, OR10AA5, OR10AB2, OR10AB3, OR10AG1, OR10AG63, OR10AG64, OR10AG65,
OR10AG66, OR10AG67, OR10AG68, OR10AI1, OR10C1, OR10D4, OR10D5, OR10D5B, OR10G6, OR10G9, OR10G9C, OR10H1, OR10H1E, OR10H4C, OR10H4D, OR10H5B, OR10J14, OR10J2, OR10J4, OR10J5, OR10K1, OR10K2, OR10N1, OR10Q1, OR10Q2,
OR10S1, OR10T1, OR10T2, OR10V1, OR10V10, OR10V4, OR10V5, OR10W1, OR10Z1, OR11G11, OR11G2, OR11G2B, OR11G5, OR11G7, OR11G9, OR11H12, OR11H6, OR11H7, OR11I1, OR11J4, OR11J6, OR12J1, OR13A1, OR13C1, OR13C11B,
OR13C11C, OR13C2, OR13C2B, OR13C3, OR13C4, OR13C7F, OR13C7G, OR13C7H, OR13C7I, OR13C8, OR13D1, OR13D1B, OR13D2, OR13D3, OR13E1, OR13F1, OR13F1B, OR13G1, OR13J1, OR13L2, OR13P3, OR13P4, OR14I2, OR14J1, OR1A1,
OR1AB3, OR1AD1, OR1AF1, OR1E1, OR1F15, OR1I1, OR1K1, OR1L6, OR1L8, OR1M1, OR1M1B, OR1P1, OR2A12, OR2A14, OR2A2, OR2A25, OR2A5, OR2A58, OR2A7, OR2A9, OR2A9B, OR2AD2, OR2AE1, OR2AG1C, OR2AG1D,
OR2AG2, OR2AG2C, OR2AH1, OR2AH1B, OR2AJ7, OR2AK3, OR2AT2, OR2AT4, OR2AV1, OR2B11, OR2B7, OR2B8, OR2C1, OR2C3, OR2D2, OR2D3, OR2D37, OR2D3G, OR2F1, OR2F1D, OR2H10, OR2L17, OR2L3, OR2L3B, OR2L5,
OR2L5C, OR2R1, OR2T1, OR2T11, OR2T13, OR2T15, OR2T2, OR2T20, OR2T22, OR2T24, OR2T26, OR2T27, OR2T4B, OR2T4D, OR2T6, OR2W1, OR2W11, OR2W3, OR2Z1, OR3A1, OR3A1H, OR3A2, OR4A15, OR4A2, OR4A40,
OR4A47, OR4A47B, OR4A47C, OR4A47D, OR4B1, OR4C1, OR4C10, OR4C10C, OR4C10E, OR4C10F, OR4C11, OR4C11I, OR4C12C, OR4C136, OR4C137, OR4C146, OR4C26, OR4C32, OR4C38, OR4C5, OR4C58, OR4C59, OR4D1, OR4D10, OR4D11,
OR4D2, OR4D2C, OR4D5, OR4D6, OR4D9, OR4D9B, OR4D9D, OR4E1, OR4F63, OR4G10, OR4G11, OR4G18, OR4G8, OR4G9, OR4H12, OR4K14, OR4K1B, OR4K2, OR4K5, OR4K6, OR4L1, OR4N2B, OR4N5, OR4P11, OR4P30,
OR4P32, OR4P4, OR4P6, OR4P7, OR4Q2, OR4Q3, OR4Q3B, OR4S1, OR4S2, OR4X1, OR4X2, OR51A18, OR51A25, OR51A4, OR51A6, OR51A8, OR51AB4, OR51AC4, OR51AI5, OR51B18, OR51B4, OR51B9, OR51C1, OR51E2, OR51F1,
OR51G2, OR51H1, OR51H2, OR51H5, OR51K1, OR51K2, OR51L1, OR51L4, OR51L5, OR51M1, OR51P1, OR51R1, OR51S1, OR51T1, OR51V1B, OR51V21, OR52A16, OR52A17, OR52A5C, OR52AB2, OR52AB3, OR52AB4, OR52AC1, OR52AD1, OR52B2,
OR52B4, OR52D3, OR52E1, OR52E2, OR52E22, OR52E2B, OR52E4B, OR52E7, OR52E8C, OR52H1B, OR52H1C, OR52H2, OR52H7, OR52H9, OR52I1, OR52J3, OR52J8, OR52K1, OR52K1B, OR52L1, OR52L2, OR52N2, OR52N2G, OR52N4, OR52N4F,
OR52N4G, OR52N4K, OR52P1, OR52P2, OR52U1C, OR52W1, OR52X1, OR52X3, OR55B1, OR56A1, OR56A1B, OR56A3C, OR56A3D, OR56A4, OR56A4B, OR56B1, OR56B2, OR56B2C, OR56B2D, OR56B6, OR5A1, OR5AC1, OR5AC26, OR5AC27, OR5AK6,
OR5AK7, OR5AK8, OR5AL2, OR5AP2, OR5AQ1, OR5AR1, OR5AS1, OR5B12, OR5B17, OR5B2, OR5B21, OR5B24, OR5B2B, OR5B3, OR5B33, OR5B35, OR5B3B, OR5BA1, OR5BS1, OR5C1, OR5D13, OR5D14, OR5D15, OR5D17, OR5D18,
OR5D3, OR5E1, OR5F1, OR5G1, OR5G1B, OR5G3, OR5G5, OR5H11, OR5H12, OR5H13, OR5H16, OR5H9, OR5I1, OR5J1, OR5J2, OR5J2B, OR5K1, OR5K18, OR5K5, OR5L1, OR5L1B, OR5L1C, OR5M10, OR5M12, OR5M13,
OR5M13C, OR5M3, OR5M3C, OR5M5, OR5M8, OR5M9, OR5P2, OR5P4, OR5P5, OR5T1, OR5T1B, OR5T2, OR5T2B, OR5T8, OR5W1, OR5W2, OR5W2B, OR5W6, OR5W7, OR6A2, OR6AA6, OR6AA7, OR6B1, OR6B2, OR6B2C,
OR6B2D, OR6B6, OR6B9, OR6C1, OR6C17, OR6C1K, OR6C27, OR6C2F, OR6C2G, OR6C33, OR6C35, OR6C38, OR6C4, OR6C53, OR6C6, OR6C63, OR6C69, OR6C6J, OR6C6K, OR6C74, OR6C75, OR6C75C, OR6C83, OR6C85, OR6C87,
OR6C89, OR6D5, OR6D6, OR6E1, OR6F1, OR6K8, OR6M1, OR6M2, OR6M2B, OR6M6, OR6N1, OR6N2, OR6P1, OR6Q1, OR6T1, OR6V1, OR6W1, OR6X1, OR6Y1P, OR6Z2, OR6Z3, OR7A23, OR7A26, OR7A52, OR7A53,
OR7A54, OR7A55, OR7A56, OR7A58, OR7A60, OR7A63, OR7A64, OR7A65, OR7A67, OR7A69, OR7A71, OR7A73, OR7A74, OR7C1, OR7C19, OR7D2, OR7D7, OR7E153, OR7E154, OR7G10, OR7G13, OR7G14, OR7G3, OR7G5, OR7G6,
OR7G7, OR7G8, OR7G9, OR7R1, OR8A1, OR8B1, OR8B100, OR8B12, OR8B1J, OR8B1K, OR8B1L, OR8B1M, OR8B1N, OR8B1O, OR8B3, OR8B58, OR8B60, OR8B9, OR8BJ4, OR8C7, OR8D1, OR8D2, OR8D4, OR8D6, OR8G3,
OR8G6, OR8J2, OR8J2B, OR8J2C, OR8J3, OR8K1, OR8K5, OR8K54, OR8K7, OR8K71, OR8K86, OR8K87, OR8S1, OR8S10, OR8S15, OR8S2, OR8S3, OR8S7, OR8S9, OR8U3, OR8U8, OR8U9, OR9A2, OR9A4, OR9A4C,
OR9G1, OR9G10, OR9G3, OR9G4, OR9I1, OR9I2, OR9K1, OR9K2, OR9K2C, OR9K2D, OR9K7, OR9M1, OR9Q4, OR9S11, OR9S12, OR9S16, OR9S19, OR9S20, OR9S22, OR9S25, OR9S26, OR9S5, OR9S6, OXGR1, OXTR,
P2RY1, P2RY11, P2RY12, P2RY14, P2RY2, P2RY6, PRLHR, PROKR2, PTAFR, PTGDR, PTGDR2, PTGER1, PTGER2, PTGER3, PTGER4, PTGFR, PTGIR, PTH1R, PTH2R, Q95155, RGR, RHO, RRH, RXFP1, RXFP2,
RXFP3, S1PR1, S1PR2, SCTR, SMO, SSTR1, SSTR2, SSTR5, SUCNR1, TAAR5, TACR1, TACR2, TACR3, TAS1R1, TAS1R2, TAS2R1, TAS2R10, TAS2R3, TAS2R38, TAS2R39, TAS2R4, TAS2R40, TAS2R41, TAS2R42, TAS2R5,
TAS2R7, TBXA2R, TPRA1, TRHR, TSHR, UTS2R, VIPR1, VIPR2, XCR1

Genes annotated directly: enables, IEA; IBA (88):
GPR101, S1PR5, LPAR2, GPR119, S1PR4, C5AR1, FFAR4, P2RY8, ADGRF4, LTB4R, HCRTR1, GPR61, GPR50, ADGRE1, NPBWR1, F2RL1, GPR27, C5AR2, GPR26, ADGRV1, MC2R, MRGPRD, MRGPRG, ADGRG4, P2RY10,
GPR17, ADGRB1, DRD2, DRD3, ADGRG2, GPR22, ADGRL3, GPR25, ADGRL2, GPR33, CMKLR2, GPR146, GPR152, A0A8I3MKX3, GPR20, GPR18, GPR183, ADGRF2, DRD1, LOC111093726, GPR174, GPR85, GPR45, OXER1, SSTR3,
GPER1, FFAR2, TAS1R3, MTNR1B, ACKR5, GPR62, GPR176, CMKLR1, GPR141, DRD5, GPR35, MTNR1A, LPAR3, MRGPRX, NPFFR2, GPR12, GPR135, S1PR3, ADGRG6, LOC484897, ADGRG3, ADGRF3, F2RL2, MRGPRF, QRFPR,
GPR151, ADGRE2, PROKR1, GPR39, NPFFR1, F2RL3, A0A8I3PFS4, C3AR1, ADGRB3, GPR63, DRD4, ADGRG5, A0A8I3NGL1

Further genes annotated to more specific terms (17):
- A0A8I3MTW4
- GAL (galanin and GMAP prepropeptide)
- GRID1 (glutamate ionotropic receptor delta type subunit 1)
- GRIK3 (glutamate ionotropic receptor kainate type subunit 3)
- INPP5K (inositol polyphosphate-5-phosphatase K)
- KCTD12 (potassium channel tetramerization domain containing 12)
- KCTD16 (potassium channel tetramerization domain containing 16)
- KCTD21 (potassium channel tetramerization domain containing 21)
- KCTD8 (potassium channel tetramerization domain containing 8)
- LGR5 (leucine rich repeat containing G protein-coupled receptor 5)
- LGR6 (leucine rich repeat containing G protein-coupled receptor 6)
- LOC106558245 (putative vomeronasal receptor-like protein 4)
- NLRP6 (NLR family pyrin domain containing 6)
- RAMP1 (receptor activity modifying protein 1)
- RORB (RAR related orphan receptor B)
- SPHK1 (sphingosine kinase 1)
- SPHK2 (sphingosine kinase 2)

Identifier: GO:0004930
Synonyms: G protein coupled receptor activity; G protein linked receptor activity; G-protein coupled receptor activity; G-protein linked receptor activity; GPCR activity; ligand-dependent GPCR activity
Parent terms: is a transmembrane signaling receptor activity
Child terms with annotated genes: G protein-coupled adenosine receptor activity (5); growth hormone secretagogue receptor activity (1); G protein-coupled chemoattractant receptor activity (29); cannabinoid receptor activity (2); icosanoid receptor activity (13); luteinizing hormone receptor activity (1); G protein-coupled GABA receptor activity (3); gonadotropin-releasing hormone receptor activity (3); G protein-coupled opioid receptor activity (4); parathyroid hormone receptor activity (2); platelet activating factor receptor activity (1); thyroid-stimulating hormone receptor activity (1); thyrotropin-releasing hormone receptor activity (2); vasoactive intestinal polypeptide receptor activity (3); G protein-coupled photoreceptor activity (10); G protein-coupled amine receptor activity (38); melatonin receptor activity (4); G protein-coupled peptide receptor activity (102); secretin receptor activity (1); corticotrophin-releasing factor receptor activity (2); pheromone receptor activity (9); gastric inhibitory peptide receptor activity (1); growth hormone-releasing hormone receptor activity (1); melanin-concentrating hormone receptor activity (2); choriogonadotropin hormone receptor activity (1); prosaposin receptor activity (2); G protein-coupled olfactory receptor activity (2); G protein-coupled bile acid receptor activity (1); G protein-coupled purinergic nucleotide receptor activity (10); bioactive lipid receptor activity (18); nicotinic acid receptor activity (1); G protein-coupled pyrimidinergic nucleotide receptor activity (2); G protein-coupled glutamate receptor activity (9); G protein-coupled neurotransmitter receptor activity (13); G protein-coupled receptor activity involved in regulation of postsynaptic membrane potential (3)
